# Dowling-Degos disease 1

Organism: Homo sapiens
Source: DisGeNET, curated associations
Class: Disease or Syndrome

Associated genes (4):
- KRT5 (keratin 5): score 0.60; CTD, GENOMICS_ENGLAND; 1 papers
- ADAM10 (ADAM metallopeptidase domain 10): score 0.30; CTD; 0 papers
- POFUT1 (protein O-fucosyltransferase 1): score 0.30; CTD; 0 papers
- POGLUT1 (protein O-glucosyltransferase 1): score 0.30; CTD; 0 papers

UMLS: C4552092
